Therapeutic Target Database, clinical trial target

Drugs by highest clinical status
Phase 3: MABp1 (inhibitor); Xilonix (modulator)
Phase 2: Bermekimab; Natrunix; ABT-981 (modulator)
Discontinued in Phase 2: IX207-887 (modulator)
Terminated: IL1aQb
Investigative: Interleukin-1-alpha - Amgen/Roche (modulator)

Function: Produced by activated macrophages, IL-1 stimulates thymocyte proliferation by inducing IL-2 release, B-cell maturation and proliferation, and fibroblast growth factor activity. IL-1 proteins are involved in the inflammatory response, being identified as endogenous pyrogens, and are reported to stimulate the release of prostaglandin and collagenase from synovial cells.
Class: Cytokine: interleukin
Synonyms: IL1F1; IL-1 alpha; Hematopoietin-1
Gene: IL1A
Target: Interleukin-1 alpha (IL1A)
